Transcription factor: ATF5 (activating transcription factor 5)
Species: Homo sapiens
Database: ChEA3 tissue library, muscle
Content: genes co-expressed with the factor in samples of this tissue

Co-expressed genes (300):
GLIS2, SLC6A9, SLC1A5, CALHM2, WARS1, PLBD2, CDC42EP2, FAIM2, COL6A1, CDC42EP1, CYB561, RNH1, TBC1D20, ADM2, CERCAM, PTGIS, RBCK1, FBLN2, CD248, ABHD4, IDUA, TTC7A, RARG, SSC5D, CTIF,
METRNL, CREB3L1, PHETA2, CCDC80, PCOLCE, EHD2, G6PD, NAGLU, VASN, TIMP2, XPNPEP2, EEIG1, VAT1, CBLN3, TNFRSF1A, MAN2B1, MXRA8, EFEMP2, COL1A2, CTSA, MMP17, ARSA, HPS1, GRN, MARVELD1,
LARP6, NAALADL1, SCAMP2, SERPINE2, C11orf24, NDST1, SLC35C1, PIGT, CORO2B, SLC10A3, PIP5K1C, TFE3, RNF24, KLHDC7B, CLIP3, MGAT1, RRAS, SCAMP4, NUMBL, CD151, LGALS3, EPS8L2, COL6A2, CD99, HEBP1,
RP11-443P15.2, SLC9A1, MTHFD1L, TRAF7, ALDH1L2, TRIB3, ROBO3, SLC39A13, PALM, DCTD, PCDHGA12, GRINA, JDP2, DAP, SNAPC2, HDAC7, PSAP, PGRMC2, TPD52L2, BET1L, MRC2, TMEM43, ARL4D, PXDC1, MSC,
MAPK3, PGLS, BGN, RHBDF1, SLC29A3, SNX33, PRAF2, TMEM119, LRP10, SORBS3, MUC1, LAMP1, PDLIM2, SNX9, MAN2B2, THBS3, ECM1, SLIT3, THY1, CD81, TMEM214, CYB5R3, LOX, ITM2B, ENG,
TRPV4, SLC35H1, GSDME, THEM5, SOD3, ZYX, LAPTM4A, EFEMP1, SEC63, RBP5, NCDN, LTBR, PPP1R18, PML, BAX, RHOG, SARS1, C1R, GORASP2, GNA12, SPG21, NPR2, VDR, SDF4, PEPD,
CSF1, TMEM115, CYP1B1, GARS1, COL1A1, TSKS, TREX2, SLC38A10, VSIR, UBE2Z, AFAP1, CAMKK2, RAB7B, SEC61A1, NFE2L2, FBLN5, PDGFRB, HGSNAT, TPBG, PCK2, POFUT2, CTSD, TMEM59L, ABHD14B, ACVR1,
ABHD15, HM13, CPZ, PODN, IL20RB, PPM1M, HEG1, C9orf50, GPR137, FKBP9, ABL1, COL16A1, ELF4, STX5, CLU, MAPK7, RAB11FIP5, PLXNB1, CNOT12, SGSH, RELA, SLC35B3, PHLDA3, IKBKG, RTN3,
FAM20A, PRRT1, RPL28, ADAMTS2, GLT8D1, PARVA, SPATA18, TMEM184B, CLSTN1, MEDAG, SH3GL1, GNAI2, TULP3, SH3PXD2B, TSPAN4, SSH3, TMEM54, SRXN1, CDR2, TMEM256-PLSCR3, TPP1, A4GNT, DNASE2, XPOT, PRELID3A,
ZDHHC1, RAB5C, ARPC1B, LRP1, CRTAP, MMP2, B3GNT9, BMP1, DAB2, RECK, AP3S1, PIANP, GNL1, LTBP3, MBTPS1, RIN3, SLC75A1, CLBA1, MTX1, MFAP5, C17orf58, C1S, FAM174C, LOXL1, C17orf100,
RPS6KA2, ATG13, DDAH2, RASSF1, BACE1, PSAT1, HEXA, GPR176, CMKLR2, AEBP1, EML3, GAA, CYBC1, ZDHHC8, PI16, GBA1, MYD88, TCEA1, SEC24D, CEMIP, SLC2A10, TMEM248, NDST2, ZNF444P1, PMM1,
ITGA11, NUDT18, RAB13, LDOC1, SELENOM, PRRX2, UBTD1, TBC1D2B, SYDE1, AK8, GPR108, PEA15, NLRP1, GJC2, PCDHGB5, SERPING1, NADK, C14orf132, FEZ1, PI4K2A, TGOLN2, B4GALT1, TRIM8, KDELR2, TAX1BP3
